Disease: hereditary neuroendocrine tumor of small intestine
Species: Homo sapiens
Database: GenCC gene-disease validity submissions
Identifier: MONDO:0018698

Genes (1):
- IPMK (inositol polyphosphate multikinase): supportive (autosomal dominant, Orphanet) PMID:25865046
